Organism: Drosophila melanogaster
Source: Alliance of Genome Resources curated wild-type expression

Genes expressed here (2):
- Lk: (prepupal stage P1, in situ reporter) PMID:29043393; (pharate adult stage P9, in situ reporter) PMID:29043393; 30 more
- sqz (squeeze): (pupal stage P5, in situ reporter) PMID:17442544; (pupal stage P5(ii), in situ reporter) PMID:17442544; 41 more

Further genes annotated to more specific terms (18):
- ITP (Ion transport peptide)
- tll (tailless)
- unpg (unplugged)
- nab (nab)
- gsb (gooseberry)
- Dh44 (Diuretic hormone 44)
- Ubx (Ultrabithorax)
- dac (dachshund)
- hkb (huckebein)
- ap (apterous)
- bero (belly roll)
- cas (castor)
- gsb-n (gooseberry-neuro)
- nub (nubbin)
- abd-A (abdominal A)
- Lkr
- hth (homothorax)
- oc (ocelliless)

Structure: Leucokinin neuron
Neuron that expresses Leucokinin (FBgn0028418).
Identifier: FBbt:00110031
Synonyms: LK neuron; LK-immunopositive neuron; LK-immunoreactive cell
Parent terms: is a peptidergic neuron; is a neurosecretory neuron
Child terms with annotated genes: larval Leucokinin neuron of the central nervous system (20); adult Leucokinin neuron of the central nervous system (6)
